Relations of Homo sapiens PAEP in curated interaction databases, through Pathway Commons

PAEP interacts with A2M (BioGRID/HPRD) [PMID 11023837]; ACSL3 (BioGRID) [PMID 33961781]; APP (BioGRID) [PMID 21832049]; AQP6 (IntAct/BioGRID) [PMID 32296183]; AQP9 (IntAct/BioGRID) [PMID 32296183]; ARL13B (IntAct/BioGRID) [PMID 32296183]; BANF1 (BioGRID) [PMID 19759913]; BMP1 (BioGRID) [PMID 33961781]; COPS6 (IntAct/BioGRID/HPRD) [PMID 16169070]; CUL1 (BioGRID) [PMID 33961781]; DDOST (IntAct/BioGRID) [PMID 26496610]; DDX19B (BioGRID) [PMID 33961781]; DHH (BioGRID) [PMID 33961781]; DNAJB5 (IntAct/BioGRID) [PMID 26496610]; EEF1A1 (IntAct/BioGRID/HPRD) [PMID 16169070]; EIF3H (BioGRID) [PMID 33961781]; ERVFRD-1 (IntAct/BioGRID) [PMID 32296183]; ESYT2 (IntAct/BioGRID) [PMID 26496610]; EXTL3 (BioGRID) [PMID 33961781]; FHOD1 (BioGRID) [PMID 33961781]; GGCX (BioGRID) [PMID 33961781]; GORAB (IntAct/BioGRID) [PMID 32296183]; GPR42 (IntAct/BioGRID) [PMID 32296183]; GPX8 (IntAct/BioGRID) [PMID 32296183]; GRAMD2B (IntAct/BioGRID) [PMID 25416956, 29892012, 31515488, 32296183].
PAEP interacts with GTF2F2 (BioGRID) [PMID 33961781]; GTF3C2 (IntAct/BioGRID) [PMID 26496610]; HIBADH (IntAct/BioGRID) [PMID 32296183]; HSPA5 (BioGRID) [PMID 33961781]; IFI16 (BioGRID) [PMID 25693804]; IFNLR1 (IntAct/BioGRID) [PMID 32296183]; IGSF21 (IntAct/BioGRID) [PMID 16169070]; KLHL22 (BioGRID) [PMID 33961781]; LRIF1 (BioGRID/HPRD) [PMID 16169070]; MELTF (BioGRID) [PMID 33961781]; MGME1 (BioGRID) [PMID 33961781]; MIOS (BioGRID) [PMID 33961781]; NKIRAS1 (BioGRID) [PMID 33961781]; OLFM2 (BioGRID) [PMID 33961781]; PCDHGA4 (IntAct/BioGRID) [PMID 32296183]; PROS1 (BioGRID) [PMID 33961781]; PTPRC (BioGRID/HPRD) [PMID 12556471]; PVR (BioGRID) [PMID 33961781]; RIF1 (IntAct) [PMID 16169070]; RPL23 (BioGRID) [PMID 33961781]; RTCA (BioGRID) [PMID 33961781]; SAV1 (BioGRID) [PMID 33961781]; SLC25A12 (IntAct/BioGRID) [PMID 26496610]; SLC25A23 (BioGRID) [PMID 33961781]; SLC25A4 (BioGRID) [PMID 33961781].
PAEP interacts with SLC27A6 (BioGRID) [PMID 33961781]; SLCO1A2 (BioGRID) [PMID 33961781]; SLCO2B1 (HPRD) [PMID 16169070]; SMAD3 (IntAct/HPRD) [PMID 15527767]; SNX6 (BioGRID) [PMID 33961781]; STK3 (BioGRID) [PMID 33961781]; STK4 (BioGRID) [PMID 33961781]; TLL2 (BioGRID) [PMID 33961781]; TMEM192 (BioGRID) [PMID 33961781]; TMX2 (IntAct/BioGRID) [PMID 32296183]; TSEN15 (BioGRID) [PMID 33961781]; TUBB8 (BioGRID) [PMID 33961781]; UBB (BioGRID) [PMID 33961781]; UBE2E1 (IntAct/BioGRID/HPRD) [PMID 16169070]; UBL4A (IntAct/BioGRID) [PMID 26496610]; WDR24 (BioGRID) [PMID 33961781]; WDR59 (BioGRID) [PMID 33961781]; XRCC6 (IntAct/BioGRID/HPRD) [PMID 16169070]; ZFP91 (IntAct/BioGRID) [PMID 26496610]; ZNG1C (BioGRID) [PMID 33961781].